Organism: Mus musculus (genes given as human orthologs)
Source: Harmonizome dataset Allen Brain Atlas Adult Mouse Brain Tissue Gene Expression Profiles
Set type: tissue
Association: gene-tissue associations by differential expression of gene across tissues
Measurement: gene expression by in situ hybridization

High expression (92):
- H2BW2 (H2B.W histone 2)
- FAM120C (family with sequence similarity 120 member C)
- WASHC4 (WASH complex subunit 4)
- BTNL9 (butyrophilin like 9)
- CECR2 (CECR2 histone acetyl-lysine reader)
- CRYGB (crystallin gamma B)
- NEK3 (NIMA related kinase 3)
- IL12A (interleukin 12A)
- TAMM41 (TAM41 mitochondrial translocator assembly and maintenance homolog)
- ITGA8 (integrin subunit alpha 8)
- HMGCLL1 (3-hydroxy-3-methylglutaryl-CoA lyase like 1)
- PAX5 (paired box 5)
- OPTC (opticin)
- SHROOM4 (shroom family member 4)
- SUN3 (Sad1 and UNC84 domain containing 3)
- ME1 (malic enzyme 1)
- TVP23A (trans-golgi network vesicle protein 23 homolog A)
- OAS2 (2'-5'-oligoadenylate synthetase 2)
- KRT39 (keratin 39)
- NINL (ninein like)
- S100A13 (S100 calcium binding protein A13)
- STBD1 (starch binding domain 1)
- NHEJ1 (non-homologous end joining factor 1)
- CCDC17 (coiled-coil domain containing 17)
- GJD3 (gap junction protein delta 3)
- CIP2A (cellular inhibitor of PP2A)
- MAPKAPK3 (MAPK activated protein kinase 3)
- APOH (apolipoprotein H)
- DRD5 (dopamine receptor D5)
- C8G (complement C8 gamma chain)
- CCT7 (chaperonin containing TCP1 subunit 7)
- METTL16 (methyltransferase 16, RNA N6-adenosine)
- C19orf38 (chromosome 19 open reading frame 38)
- CERS1 (ceramide synthase 1)
- KLK10 (kallikrein related peptidase 10)
- SPX (spexin hormone)
- FTO (FTO alpha-ketoglutarate dependent dioxygenase)
- COXFA4L2 (cytochrome c oxidase hypoxia associated subunit FA4L2)
- PEG3 (paternally expressed 3)
- ZCCHC4 (zinc finger CCHC-type containing 4)
- SIMC1 (SUMO interacting motifs containing 1)
- RPGRIP1L (RPGRIP1 like)
- SPAG11B (sperm associated antigen 11B)
- WDFY2 (WD repeat and FYVE domain containing 2)
- EN2 (engrailed homeobox 2)
- FEN1 (flap structure-specific endonuclease 1)
- OR51D1 (olfactory receptor family 51 subfamily D member 1)
- HPSE (heparanase)
- ZFP28 (ZFP28 zinc finger protein)
- EPHB1 (EPH receptor B1)
- PPIL4 (peptidylprolyl isomerase like 4)
- TACR2 (tachykinin receptor 2)
- PHF8 (PHD finger protein 8)
- TUFT1 (tuftelin 1)
- RPAIN (RPA interacting protein)
- POLG2 (DNA polymerase gamma 2, accessory subunit)
- MROH9 (maestro heat like repeat family member 9)
- RPS20 (ribosomal protein S20)
- RPS4Y1 (ribosomal protein S4 Y-linked 1)
- ADGRG6 (adhesion G protein-coupled receptor G6)
- VIRMA (vir like m6A methyltransferase associated)
- PHF1 (PHD finger protein 1)
- RRAS (RAS related)
- ASGR2 (asialoglycoprotein receptor 2)
- IRX4 (iroquois homeobox 4)
- RPS18 (ribosomal protein S18)
- LILRB4 (leukocyte immunoglobulin like receptor B4)
- PHTF1 (putative homeodomain transcription factor 1)
- GPATCH11 (G-patch domain containing 11)
- CYTH4 (cytohesin 4)
- DCAF15 (DDB1 and CUL4 associated factor 15)
- TSEN15 (tRNA splicing endonuclease subunit 15)
- FAM221B (family with sequence similarity 221 member B)
- BNC2 (basonuclin zinc finger protein 2)
- DHX35 (DEAH-box helicase 35)
- CITED1 (Cbp/p300 interacting transactivator with ED-rich tail 1)
- CFAP184 (cilia and flagella associated protein 184)
- AMIGO3 (adhesion molecule with Ig like domain 3)
- COMMD7 (COMM domain containing 7)
- IFNA4 (interferon alpha 4)
- HTRA4 (HtrA serine peptidase 4)
- PLXDC1 (plexin domain containing 1)
- CATSPERG (catsper channel auxiliary subunit gamma)
- USP6NL (USP6 N-terminal like)
- PRKAG3 (protein kinase AMP-activated non-catalytic subunit gamma 3)
- EFNA2 (ephrin A2)
- ZBTB44 (zinc finger and BTB domain containing 44)
- WBP2NL (WBP2 N-terminal like)
- PLCXD3 (phosphatidylinositol specific phospholipase C X domain containing 3)
- PLXNA1 (plexin A1)
- MRC2 (mannose receptor C-type 2)
- GDPD1 (glycerophosphodiester phosphodiesterase domain containing 1)

Low expression (142):
GP6 SULT1C2 OR4C45 TGM6 WDR86 ARL15 PATE2 SLC25A32 PRRX1 NEURL2 MYL6B SOCS6 VPS4A OR2T6 PTBP3 APCS EMCN OR2T8 DPM3 FAM53A CASP8AP2 OR8D4 IL6R BEND3 OTOR
PLPP2 ELF4 EAF2 NPBWR1 MYL12B PDC L3HYPDH IZUMO1R SIM1 ARHGAP25 HTR2B IL17F CCDC185 ACMSD KPRP CALR3 C2CD4C GRHL1 EBP REG1A CLEC4G LAT2 TAPBPL C10orf62 SURF6
PLEK ZNF446 PEX11G LYPD4 ARTN AZIN1 CCND2 COP1 UBA1 DSCAM CXCL17 KRT84 GSTM1 SPTB TAB2 TYRP1 NEURL1B C1orf210 DMBT1 ADAMTS6 MATN2 TEX28 ITGA1 HYAL3 MKRN1
FOXF1 AQR STIL LRP2 LMO7 PIGW SLURP1 TMEM248 SHISA2 PRKAB1 SETDB2 LBR PON3 TAF12 STXBP2 TPH1 SLC35B3 OR9Q1 DPEP2 ACSS3 PKP4 CCNJ OR10A2 KRTCAP2 CCS
PPP1CA CCT6B HAUS1 PPEF2 LOC100130301 B3GNT3 MPG GLTPD2 COX4I2 ASCL2 ACVR1C SEC63 PRPF40B UTP25 KLRG1 ISY1-RAB43 SERPINA5 ALKBH8 GEMIN5 SPINK8 CCDC182 HOXB3 DLGAP5 SRBD1 SLC44A3
EHF MICU2 C14orf39 CXorf65 FOXG1 TBC1D8B MFSD2B OR1S1 C1QTNF7 EPO SLC45A2 SPTLC3 GTF3C5 TMEM160 VMA22 PRKCA SYDE2

Set: dorsolateral (non-cerebellar) part of isA
